# rno-miR-345-5p

Organism: Rattus norvegicus
Source: miRDB v6.0
Method: targets predicted by MirTarget, scored from 50 to 100; a score above 80 is most likely real

Predicted targets, score 80 to 90 (12):
- B3galt1 (Beta-1,3-galactosyltransferase 1)
- Dhps (deoxyhypusine synthase)
- Eaf1 (ELL associated factor 1)
- Flot2 (flotillin 2)
- Ikzf3 (IKAROS family zinc finger 3)
- Kmt2e (lysine methyltransferase 2E)
- Nop10 (NOP10 ribonucleoprotein)
- Rap2c (RAP2C, member of RAS oncogene family)
- Spryd4 (SPRY domain containing 4)
- Tmsb15b2 (thymosin beta 15B2)
- Trmt61a (tRNA methyltransferase 61A)
- Vash2 (vasohibin 2)

Predicted targets, score 90 to 100 (7):
- Arih1 (ariadne RBR E3 ubiquitin protein ligase 1)
- Atg4a (autophagy related 4A, cysteine peptidase)
- Evi5 (ecotropic viral integration site 5)
- Ints13 (integrator complex subunit 13)
- Loxl3 (lysyl oxidase-like 3)
- Lrrc59 (leucine rich repeat containing 59)
- Rcor1 (REST corepressor 1)
